curly vibrissae
Mus musculus, Mouse Genome Informatics, Mammalian Phenotype annotations of single-gene genotypes

coiled or spiral shape of the stiff hairs that project from the face around the nose of most mammals, and which act as touch receptors

Identifier: MP:0001274
Synonyms: curly contour hair; curly sinus hair; curly touch hair; curly whiskers; curved vibrissae; curved whiskers
Parent terms: is a abnormal vibrissa morphology

Genes whose perturbation gives this phenotype (53):
- Acd (adrenocortical dysplasia): Acd<acd>/Acd<acd>
- Adam17 (a disintegrin and metallopeptidase domain 17): Adam17<tm1Imx>/Adam17<tm1Imx> PMID:9812885
- Atp7a (ATPase, copper transporting, alpha polypeptide): Atp7a<Mo>/Atp7a<+> PMID:13103353; Atp7a<Mo-N>/Atp7a<+>; Atp7a<Mo-ca>/Atp7a<+> PMID:11386751; 15 more
- Atp7b (ATPase, copper transporting, beta polypeptide): Atp7b<tx-J>/Atp7b<tx-J>; Atp7b<tx>/Atp7b<tx> PMID:6863890
- Cal2: Cal2/?
- Cal3: Cal3/?
- Cal7: Cal7/Cal7<+>
- calre: calre/calre
- Ccw (cataract and curly whiskers): Ccw/Ccw<+> PMID:8812411
- cpy (crimpy): cpy/cpy
- Cux1 (cut-like homeobox 1): Cux1<tm1Mbu>/Cux1<tm1Mbu> PMID:11544187; Cux1<tm1Ejn>/Cux1<tm1Ejn> PMID:9698457
- Dalir (DNMT1 associated long intergenic non-coding RNA): dali/dali
- Egfr (epidermal growth factor receptor): Egfr<tm1Mag>/Egfr<tm1Mag> PMID:7618084; Egfr<wa2>/Egfr<wa2>; Egfr<tm1Rdk>/Egfr<tm1Rdk> PMID:7630400; 3 more
- Ets2 (Ets proto-oncogene 2, transcription factor): Ets2<tm1Rgo>/Ets2<tm1Rgo> PMID:9573048
- Fblim1 (filamin binding LIM protein 1): Cal/?
- Foxn1 (forkhead box N1): Foxn1<nu-2J>/Foxn1<nu-2J>
- frzl: frzl/frzl
- Gata3 (GATA binding protein 3): Gata3<jal>/Gata3<jal>
- Hephl1 (hephaestin-like 1): Hephl1<cw>/Hephl1<cw> PMID:5911159; Hephl1<cw>/Hephl1<+> PMID:5911159; Hephl1<cw>/Hephl1<cw> PMID:31293895; 2 more
- Hr (Hr, lysine demethylase and nuclear receptor corepressor): Hr<Hp>/Hr<Hp> PMID:19513791; Hr<N>/Hr<+> PMID:6863894
- Krt25 (keratin 25): Krt25<Re>/Krt25<Re>; Krt25<Re>/Krt25<+>; Krt25<Re>/Krt25<Re> PMID:17920809
- Krt27 (keratin 27): Krt27<stpm>/Krt27<stpm>
- Krt71 (keratin 71): Krt71<Ca-16J>/Krt71<+>; Krt71<rco3>/Krt71<rco3> PMID:14632181; Krt71<Rgsc689>/? PMID:14573483; 24 more
- lt (lustrous): lt/lt
- Mgrn1 (mahogunin, ring finger 1): Mgrn1<md-nc>/Mgrn1<md-nc> PMID:12560552
- Mocs1 (molybdenum cofactor synthesis 1): Mocs1<tm1Jre>/Mocs1<tm1Jre> PMID:12471057
- Mocs2 (molybdenum cofactor synthesis 2): Mocs2<tm1(KOMP)Vlcg>/Mocs2<tm1(KOMP)Vlcg> PMID:27138983
- Msx2 (msh homeobox 2): Msx2<tm1Rilm>/Msx2<tm1Rilm> PMID:11744114
- Mut1231: Mut1231/Mut1231<+>
- Ophn1 (oligophrenin 1): Ophn1<Wtgr>/Ophn1<+>
- Prss8 (serine protease 8 (prostasin)): Prss8<fr>/Prss8<fr>; Prss8<fr>/Prss8<tm1.1Hum> PMID:20201958; Prss8<tm1.1Bug>/Prss8<tm1.1Bug> PMID:24706745; 1 more
- Re (rex): Re<Ri>/Re<Ri>; Re<3J>/Re<3J>
- Rgsc1130: Rgsc1130/Rgsc1130<+>
- Rgsc1475: Rgsc1475/Rgsc1475<+>
- rgsc1816: rgsc1816/rgsc1816
- Rgsc851: Rgsc851/Rgsc851<+>
- Rgsc961: Rgsc961/Rgsc961<+>
- Rgsc977: Rgsc977/Rgsc977<+>
- Sgk3 (serum/glucocorticoid regulated kinase 3): Sgk3<fz-ica>/Sgk3<fz-ica> PMID:16026577; Sgk3<tm1Dpea>/Sgk3<tm1Dpea> PMID:15240817; Sgk3<fz-fy>/Sgk3<fz-fy>
- Sha (shaven): Sha/Sha<+>
- Shby: Shby/Shby<+>; Shby<2H>/Shby<+>
- Sp6 (trans-acting transcription factor 6): Sp6<tm1.1Ibmm>/Sp6<tm1.1Ibmm> PMID:18297738
- Tgfa (transforming growth factor alpha): Tgfa<tm1Ard>/Tgfa<tm1Ard> PMID:8477444; Tgfa<tm1Unc>/Tgfa<tm1Unc> PMID:8477445
- Tgm3 (transglutaminase 3, E polypeptide): Tgm3<we-4J>/Tgm3<we-4J>; Tgm3<we>/Tgm3<we>; Tgm3<tm1Sjo>/Tgm3<tm1Sjo> PMID:22496784
- Trpv3 (transient receptor potential cation channel, subfamily V, member 3): Trpv3<tm1.2Clph>/Trpv3<tm1.2Clph> PMID:20403327
- Ve (velvet coat): Ve/Ve<+>
- wam (whiskers amiss): wam/wam PMID:10754100
- wccw: wccw/wccw
- Xmo2: Xmo2<1R>/Xmo2<+>
- Xmo3: Xmo3<1R>/Xmo3<+>
- Xmo4: Xmo4<1R>/Xmo4<+>
- Xmo5: Xmo5<1R>/Xmo5<+>
- Xmo6: Xmo6<1R>/Xmo6<+>
